paroxysmal extreme pain disorder
Rattus norvegicus, Rat Genome Database disease ontology annotations

An autonomic nervous system disease characterized by onset in the neonatal period or infancy of paroxysms of rectal, ocular, or submandibular pain with flushing that has material basis in heterozygous mutation in the SCN9A gene on chromosome 2q24.3.

Identifier: DOID:0111537
Synonyms: familial rectal pain; PEPD; PEXPD; submandibular, ocular, and rectal pain with flushing
Parent terms: is a autosomal dominant disease; is a autonomic nervous system disease; is a Pain
Evidence codes: ISO sequence orthology

Genes annotated directly (2):
- Idh1 (isocitrate dehydrogenase (NADP(+)) 1): ISO from ClinVar PMID:25741868
- Scn9a (sodium voltage-gated channel alpha subunit 9): ISO from OMIM; ISO from CTD PMID:17145499; ISO from ClinVar PMID:19763161
